Inguinal freckling
Homo sapiens, Human Phenotype Ontology gene annotations

The presence in the inguinal region (groin) of an increased number of freckles, small circular spots on the skin that are darker than the surrounding skin because of deposits of melanin.

Identifier: HP:0030052
Synonyms: Freckles in groin region
Parent terms: is a Freckling

Genes with this phenotype in their diseases (6):
- SPRED1 (sprouty related EVH1 domain containing 1): Legius syndrome (OMIM:611431, 9/18); Legius syndrome (ORPHA:137605, frequent)
- NF1 (neurofibromin 1): neurofibromatosis-Noonan syndrome (OMIM:601321); neurofibromatosis type 1 (OMIM:162200, 69/130); Watson syndrome (OMIM:193520, 1/3); 1 more
- KRT5 (keratin 5): Dowling-Degos disease (ORPHA:79145, frequent)
- POFUT1 (protein O-fucosyltransferase 1): Dowling-Degos disease (ORPHA:79145, frequent)
- PSENEN (presenilin enhancer, gamma-secretase subunit): Dowling-Degos disease (ORPHA:79145, frequent)
- POGLUT1 (protein O-glucosyltransferase 1): Dowling-Degos disease (ORPHA:79145, frequent)

Genes in whose patients this phenotype was looked for and not seen (1):
- NF2 (NF2, moesin-ezrin-radixin like (MERLIN) tumor suppressor): NF2-related schwannomatosis (OMIM:101000, 0/100)
